cervical cancer
Xenopus laevis, Alliance of Genome Resources disease annotations

A female reproductive organ cancer that is located in the cervix.

Identifier: DOID:4362
Synonyms: cancer of cervix; cancer of the cervix; cancer of the uterine cervix; cervix cancer; cervix cancers; cervix uteri cancer
Parent terms: is a uterine cancer; is a Uterine Cervical Neoplasms
Child terms with annotated genes: cervix carcinoma (49)
Evidence codes: IEA electronic annotation

Associated genes (83):
- nras.L (neuroblastoma RAS viral (v-ras) oncogene homolog L homeolog): marker via orthology, IEA based on NRAS (Hsa)
- sf3b4.L (splicing factor 3b subunit 4 L homeolog): implicated via orthology, IEA based on SF3B4 (Hsa) | marker via orthology, IEA based on SF3B4 (Hsa)
- erbb4.S (erb-b2 receptor tyrosine kinase 4 S homeolog): marker via orthology, IEA based on ERBB4 (Hsa)
- cdc25c.S (cell division cycle 25C S homeolog): marker via orthology, IEA based on CDC25C (Hsa)
- cdc25a.L (cell division cycle 25A L homeolog): implicated via orthology, IEA based on CDC25A (Hsa)
- ptk2.S (protein tyrosine kinase 2 S homeolog): marker via orthology, IEA based on PTK2 (Hsa)
- mmp1.L (matrix metallopeptidase 1 L homeolog): implicated via orthology, IEA based on MMP1 (Hsa)
- erbb4.L (erb-b2 receptor tyrosine kinase 4 L homeolog): marker via orthology, IEA based on ERBB4 (Hsa)
- smad10.S (SMAD family member 10 S homeolog): marker via orthology, IEA based on SMAD4 (Hsa)
- il1b.L (interleukin 1 beta L homeolog): implicated via orthology, IEA based on IL1B (Hsa)
- sos1.S (SOS Ras/Rac guanine nucleotide exchange factor 1 S homeolog): marker via orthology, IEA based on SOS1 (Hsa)
- bsg.S (basigin (Ok blood group) S homeolog): marker via orthology, IEA based on BSG (Hsa)
- ccnb1.L (cyclin B1 L homeolog): marker via orthology, IEA based on CCNB1 (Hsa)
- tnf.S (tumor necrosis factor S homeolog): implicated via orthology, IEA based on TNF (Hsa)
- zfhx3.S (zinc finger homeobox 3 S homeolog): marker via orthology, IEA based on ZFHX3 (Hsa)
- il10.S (interleukin 10 S homeolog): marker via orthology, IEA based on IL10 (Hsa)
- ccnb1.2.S (cyclin B1 gene 2 S homeolog): marker via orthology, IEA based on CCNB1 (Hsa)
- smad2.L (SMAD family member 2 L homeolog): implicated via orthology, IEA based on SMAD2 (Hsa)
- cdk1.S (cyclin-dependent kinase 1 S homeolog): implicated via orthology, IEA based on CDK1 (Hsa)
- zfhx3.L (zinc finger homeobox 3 L homeolog): marker via orthology, IEA based on ZFHX3 (Hsa)
- fanca.L (FA complementation group A L homeolog): implicated via orthology, IEA based on FANCA (Hsa)
- ube3a.S (ubiquitin protein ligase E3A (human papilloma virus E6-associated protein, Angelman syndrome) S homeolog): implicated via orthology, IEA based on UBE3A (Hsa)
- mmp1.S (matrix metallopeptidase 1 S homeolog): implicated via orthology, IEA based on MMP1 (Hsa)
- mdc1.L (mediator of DNA damage checkpoint 1 L homeolog): marker via orthology, IEA based on MDC1 (Hsa)
- kmt2e.S (lysine (K)-specific methyltransferase 2E S homeolog): implicated via orthology, IEA based on KMT2E (Hsa)
- il1b.S (interleukin 1 beta S homeolog): implicated via orthology, IEA based on IL1B (Hsa)
- xrcc1.L (X-ray repair complementing defective repair in Chinese hamster cells 1 L homeolog): implicated via orthology, IEA based on XRCC1 (Hsa)
- bsg.L (basigin (Ok blood group) L homeolog): marker via orthology, IEA based on BSG (Hsa)
- il10.L (interleukin 10 L homeolog): marker via orthology, IEA based on IL10 (Hsa)
- apex1.S (APEX nuclease (multifunctional DNA repair enzyme) 1 S homeolog): marker via orthology, IEA based on APEX1 (Hsa)
- cdc25c.L (cell division cycle 25C L homeolog): marker via orthology, IEA based on CDC25C (Hsa)
- map2k6.L (mitogen-activated protein kinase kinase 6 L homeolog): implicated via orthology, IEA based on MAP2K6 (Hsa)
- mthfr.S (methylenetetrahydrofolate reductase (NAD(P)H) S homeolog): implicated via orthology, IEA based on MTHFR (Hsa)
- med4.L (mediator complex subunit 4 L homeolog): marker via orthology, IEA based on MED4 (Hsa)
- apex1.L (APEX nuclease (multifunctional DNA repair enzyme) 1 L homeolog): marker via orthology, IEA based on APEX1 (Hsa)
- tp73.L (tumor protein p73 L homeolog): implicated via orthology, IEA based on TP73 (Hsa)
- cdh13.L (cadherin 13 L homeolog): implicated via orthology, IEA based on CDH13 (Hsa)
- spag5.L (sperm associated antigen 5 L homeolog): marker via orthology, IEA based on SPAG5 (Hsa)
- hnrnpc.S (heterogeneous nuclear ribonucleoprotein C (C1/C2) S homeolog): marker via orthology, IEA based on HNRNPC (Hsa)
- hnrnpc.L (heterogeneous nuclear ribonucleoprotein C (C1/C2) L homeolog): marker via orthology, IEA based on HNRNPC (Hsa)
- smad2.S (SMAD family member 2 S homeolog): implicated via orthology, IEA based on SMAD2 (Hsa)
- sf3b4.S (splicing factor 3b subunit 4 S homeolog): implicated via orthology, IEA based on SF3B4 (Hsa) | marker via orthology, IEA based on SF3B4 (Hsa)
- smad10.L (SMAD family member 10 L homeolog): marker via orthology, IEA based on SMAD4 (Hsa)
- casp3.2.S (caspase 3, gene 2 S homeolog): marker via orthology, IEA based on CASP3 (Hsa)
- rassf1.S (Ras association domain family member 1 S homeolog): implicated via orthology, IEA based on RASSF1 (Hsa)
- kdm3a.L (lysine (K)-specific demethylase 3A L homeolog): implicated via orthology, IEA based on KDM3A (Hsa)
- kdm3a.S (lysine (K)-specific demethylase 3A S homeolog): implicated via orthology, IEA based on KDM3A (Hsa)
- med4.S (mediator complex subunit 4 S homeolog): marker via orthology, IEA based on MED4 (Hsa)
- tp73.S (tumor protein p73 S homeolog): implicated via orthology, IEA based on TP73 (Hsa)
- cdh13.S (cadherin 13 S homeolog): implicated via orthology, IEA based on CDH13 (Hsa)
- birc2.S (baculoviral IAP repeat containing 2 S homeolog): marker via orthology, IEA based on BIRC2 (Hsa)
- casp3.L (caspase 3, gene 1 L homeolog): marker via orthology, IEA based on CASP3 (Hsa)
- kmt2a.S (lysine methyltransferase 2A S homeolog): implicated via orthology, IEA based on KMT2A (Hsa)
- tap2.L (transporter 2, ATP-binding cassette, sub-family B (MDR/TAP) L homeolog): implicated via orthology, IEA based on TAP2 (Hsa)
- gstm1.S (glutathione S-transferase mu 1 S homeolog): implicated via orthology, IEA based on GSTM1 (Hsa)
- gstt1.L (glutathione S-transferase theta 1 L homeolog): implicated via orthology, IEA based on GSTT1 (Hsa)
- mmp13.S (matrix metallopeptidase 13 S homeolog): marker via orthology, IEA based on MMP13 (Hsa)
- ptpn6.S (protein tyrosine phosphatase non-receptor type 6 S homeolog): marker via orthology, IEA based on PTPN6 (Hsa)
- rassf1.L (Ras association domain family member 1 L homeolog): implicated via orthology, IEA based on RASSF1 (Hsa)
- ndufs6.L (NADH:ubiquinone oxidoreductase subunit S6 L homeolog): implicated via orthology, IEA based on NDUFS6 (Hsa)
- casp3.2.L (caspase 3, gene 2 L homeolog): marker via orthology, IEA based on CASP3 (Hsa)
- hspa8.L (heat shock protein family A (Hsp70) member 8 L homeolog): marker via orthology, IEA based on HSPA8 (Hsa)
- ebag9.S (estrogen receptor binding site associated, antigen, 9 S homeolog): marker via orthology, IEA based on EBAG9 (Hsa)
- ebag9.L (estrogen receptor binding site associated, antigen, 9 L homeolog): marker via orthology, IEA based on EBAG9 (Hsa)
- sos1.L (SOS Ras/Rac guanine nucleotide exchange factor 1 L homeolog): marker via orthology, IEA based on SOS1 (Hsa)
- xrcc1.S (X-ray repair complementing defective repair in Chinese hamster cells 1 S homeolog): implicated via orthology, IEA based on XRCC1 (Hsa)
- kmt2a.L (lysine methyltransferase 2A L homeolog): implicated via orthology, IEA based on KMT2A (Hsa)
- ccnb1.S (cyclin B1 S homeolog): marker via orthology, IEA based on CCNB1 (Hsa)
- ptpn6.L (protein tyrosine phosphatase non-receptor type 6 L homeolog): marker via orthology, IEA based on PTPN6 (Hsa)
- smad4.S (SMAD family member 4 S homeolog): marker via orthology, IEA based on SMAD4 (Hsa)
- ube3a.L (ubiquitin protein ligase E3A (human papilloma virus E6-associated protein, Angelman syndrome) L homeolog): implicated via orthology, IEA based on UBE3A (Hsa)
- ccnb1.2.L (cyclin B1 gene 2 L homeolog): marker via orthology, IEA based on CCNB1 (Hsa)
- tnf.L (tumor necrosis factor L homeolog): implicated via orthology, IEA based on TNF (Hsa)
- kmt2e.L (lysine (K)-specific methyltransferase 2E L homeolog): implicated via orthology, IEA based on KMT2E (Hsa)
- ndufs6.S (NADH:ubiquinone oxidoreductase subunit S6 S homeolog): implicated via orthology, IEA based on NDUFS6 (Hsa)
- mthfr.L (methylenetetrahydrofolate reductase (NAD(P)H) L homeolog): implicated via orthology, IEA based on MTHFR (Hsa)
- cdc25a.S (cell division cycle 25A S homeolog): implicated via orthology, IEA based on CDC25A (Hsa)
- ptk2.L (protein tyrosine kinase 2 L homeolog): marker via orthology, IEA based on PTK2 (Hsa)
- birc2.L (baculoviral IAP repeat containing 2 L homeolog): marker via orthology, IEA based on BIRC2 (Hsa)
- smad4.L (SMAD family member 4 L homeolog): marker via orthology, IEA based on SMAD4 (Hsa)
- brca1.L (breast cancer 1 L homeolog): implicated via orthology, IEA based on BRCA1 (Hsa)
- cdk1.L (cyclin-dependent kinase 1 L homeolog): implicated via orthology, IEA based on CDK1 (Hsa)
- pgm3.L (phosphoglucomutase 3 L homeolog): marker via orthology, IEA based on PGM3 (Hsa)

Further genes annotated to more specific terms (40):
adar.S bag1.L bax.L bax.S brip1.L cd82.L cd82.S cd9.S efemp2.L erap1.L erap1.S fgf7.L fgf7.S fgfr3.L fgfr3.S fos.L fos.S fosl1.L fosl1.S foxp3.L foxp3.S mgmt.L mgmt.S ptgs1.S smad3.L
smad3.S sparc.L sparc.S stk11.L stk11.S timp2.L timp2.S tk1.L tmbim6.L tmbim6.S tp53.L tp53.S tsg101.L tsg101.S tymp.L
